Transcription factor: NR6A1 (nuclear receptor subfamily 6 group A member 1)
Species: Homo sapiens
Database: ChEA3 tissue library, lymphatic
Content: genes co-expressed with the factor in samples of this tissue

Co-expressed genes (300):
LCMT2, SHOX, SLC25A48, KCNJ2, RPS6KA6, NEK8, SENP5, GBP1P1, LIPH, PRRG3, KCNJ15, SPATA4, ZNG1E, USP8, TNFSF13B, ZNF302, ZNF688, MIXL1, RP11-154D6.2, HS3ST1, CACNA1A, HIF3A, NCALD, HMGN1P14, BTBD9,
APOBEC3D, GTF2IP13, MARVELD2, RP11-24B13.2, MAFF, RP11-694O4.1, AC006509.7, UBE2N, LIN52, GTF2H5, RGS16, MAST4, WIPF3, PLEKHA3, SLC60A2P1, CFAP251, NEUROD2, TRIM13, LYPD4, KLLN, MLLT3, MARCHF6, SINHCAFP3, MYOG, MYADML,
GREM1, NTNG1, ST8SIA1, LRTM1, NOG, RP11-38O23.4, CD47, RP11-113I24.1, FGF23, RHOXF2B, CCDC170, BTBD7P1, VRK3, HSPA4, VLDLR, KCNJ3, YIPF4, AC000367.1, CSTF1, BROX, HNF4A, FAM107A, TTPAL, DLX6, SCIN,
NABP1, RPL7AP60, HTATSF1P1, TIMM50, SENP7, B3GNT7, AMFR, PPM1N, LRRC4C, CARMIL1, CRB1, CTD-2290C23.1, TUBGCP4, RP3-499B10.3, MTHFD2P1, PAN3, ZNG1C, BTN3A2, MTCYBP3, HEPACAM, LEKR1, RP11-1109M24.13, LMOD3, ARIH1, RP1-309K20.6,
SCYL3, RAB11FIP1, ENPP1, TTLL10, GMFB, PPIAP7, OR7M1P, RPL23AP46, RP11-217O12.1, SLITRK2, EEF1DP3, RP3-522P13.1, CEP43, RPS3AP46, ASB8, RPL17P49, RP3-497J21.1, SPINK2, RP5-1163L11.2, ELAPOR1, ZBTB8OSP2, ZNF121, AC107983.4, RNF168, TIAM1,
RP1-209B5.2, GNGT1, FNTAP2, L34079.2, RP13-228J13.5, UBTFL11, RASGEF1B, AC104978.1, LRRC69, AC107982.4, RPL37AP1, MTND5P2, SRGAP3, PLD6, IL17RE, BCDIN3D, EXPH5, RP11-2H8.4, CEP83, DNAJA1P3, RP11-556O9.4, MTMR8, RP11-396M11.1, TBR1, RP11-538P18.1,
CYP24A1, RAB12, MTND2P8, RP11-40H20.5, XCL2, SDCCAG8, RPL15P3, AXL, PIGY, MACC1, PLEKHN1, RP11-624D20.1, TRGV9, LRRFIP1, MTND5P13, RP11-232D9.1, SLC61A1, ZC2HC1C, CFL1P4, TTC17, SNRPGP2, RP11-266L9.4, RP5-1009N12.1, PRH1, RP11-209A2.1,
RPL7P49, FHIT, MIDEAS, GALNTL5, B3GAT2, ZNF725P, IPCEF1, WBP1LP1, LIF, SLC3A1, RTKN2, CD200R1, COMMD4, SUMO4, AL513412.1, CLNK, SLC24A2, ZBTB8OSP1, USP41P, GAPDHP28, CTC-273B12.7, STAC, AC010412.1, AC022405.1, BCAS1,
RP11-640B6.1, NECAP1P2, RP11-15B24.5, LAT2, RPS27P14, TADA1, CTD-2576D5.3, RP11-382A20.1, AC005336.5, CATSPER2P1, FAM120B, TRBVB, IL23R, GPM6A, IL4I1, ZNF81, IFITM2, CARD9, RP11-271K11.5, HSP90AB4P, AC021016.7, CATSPER1, TNFSF11, SF3A3P2, PIGUP1,
LST1, RARG, ZFP36L1, TOX4, SNAP29, RP11-76H14.2, RP11-254B13.4, AC006033.22, TSPAN32, RP11-111M22.2, RPL5P13, RP11-330L19.1, EEF1A1P3, SMAP1, MTND6P18, S100Z, AC073610.5, RP5-988G15.1, RP11-627K11.1, LARP1BP2, RP11-972K6.1, ACTG1P23, GIT2, CTB-75G16.1, XCL1,
RP11-290L7.5, MTCO3P13, COL24A1, CBX5P1, NDUFAF4P1, KRT8P50, CALHM2, RP11-262M14.2, SMPD4P1, RD3, RP11-333A23.2, LHFPL4, TTC28, RPS23P8, ARHGAP15, SPDYE21, IFNL1, RP11-526D8.11, IL1R1, RPL31P33, SALL4, RP11-156F23.2, FARS2, ACTG1P16, BCAS2P2,
RPS12P20, KRT18P31, TRDC, ADAM18, RP11-167N4.4, PIGM, RP11-420H19.3, CTD-2275D10.2, TMEM229B, AFMID, RP11-190C22.1, RP4-728D4.3, RBMS2P1, FAM124A, GFOD1, AHR, CNOT9, TRGC1, RP11-317B3.2, RP11-188I24.1, CTC-512J14.5, MTHFD1P1, HAUS6P1, PPIAP13, OTUD5
